Organism: Mus musculus
Source: Mouse Genome Informatics, Mammalian Phenotype annotations of single-gene genotypes

Genes whose perturbation gives this phenotype (10):
- Cd40 (CD40 antigen): Cd40<tm1Kik>/Cd40<tm1Kik> PMID:17202317
- Cd40lg (CD40 ligand): Cd40lg<tm1Imx>/? PMID:17202317
- Clstn3 (calsyntenin 3): Clstn3<tm1b(EUCOMM)Hmgu>/Clstn3<tm1b(EUCOMM)Hmgu> PMID:32382066
- Il10 (interleukin 10): Il10<tm1Cgn>/Il10<tm1Cgn> PMID:15362035
- Lrp5 (low density lipoprotein receptor-related protein 5): Lrp5<tm1Grw>/Lrp5<tm1Grw> PMID:24225945; Lrp5<Gt(OST164883)Lex>/Lrp5<Gt(OST164883)Lex> PMID:17147489
- Mchr1 (melanin-concentrating hormone receptor 1): Mchr1<tm1Ohl>/Mchr1<tm1Ohl> PMID:15147966
- Mgp (matrix Gla protein): Mgp<tm1Kry>/Mgp<tm1Kry> PMID:23994172
- Pkd1 (polycystin 1, transient receptor potential channel interacting): Pkd1<tm1Shh>/Pkd1<tm1.1Pcha> PMID:23064367
- Sfrp4 (secreted frizzled-related protein 4): Sfrp4<tm1Maki>/Sfrp4<tm1Maki> PMID:27117872
- Wdr4 (WD repeat domain 4): Wdr4<em1Bcgen>/Wdr4<em1Bcgen> PMID:39255038

Phenotype: decreased compact bone mass
less than normal total amount of compact bone tissue contained in the skeleton
Identifier: MP:0010962
Synonyms: decreased cortical bone mass; reduced compact bone mass; reduced cortical bone mass
Parent terms: is a decreased bone mass; is a abnormal compact bone mass
